Organism: Candida albicans SC5314
Source: Candida Genome Database phenotype annotations

Genes whose perturbation gives this phenotype (6):
- SEF1 (Sef1p): null, homozygous diploid, classical genetics, RPMI medium, under low-iron conditions, mutant shows increased loss of heterozygosity due to abnormal DNA repair PMID:38980069
- ULP2 (SUMO protease): null, homozygous diploid, classical genetics, exacerbated genome instability with aberrant karyotypes and increased aneuploidy PMID:36574460
- RAD23 (Rad23p): null, homozygous diploid, classical genetics PMID:32075883
- GSP1 (Ran GTPase): null, heterozygous diploid, classical genetics PMID:10854789
- SIR2 (Sir2p): null, homozygous diploid, classical genetics, ribosomal DNA (rDNA) minichromosomes are formed PMID:10228170
- RAD52 (recombinase): null, homozygous diploid, classical genetics, increased loss of heterozygosity at HIS4 locus PMID:21272099

Phenotype: chromosome/plasmid maintenance: abnormal
The stable maintenance of chromosomes or plasmids.
